# eating disorder

Organism: Rattus norvegicus
Source: Rat Genome Database disease ontology annotations
Evidence codes: ISO sequence orthology; ISS sequence or structural similarity

A disease of mental health that is characterized by abnormal eating habits that may involve either insufficient or excessive food intake to the detriment of an individual's physical and emotional health.

Genes annotated directly (2):
- Hdac4 (histone deacetylase 4): ISO PMID:24216484; ISS from MouseDO
- Uts2 (urotensin 2): ISO from CTD PMID:16160878

Further genes annotated to more specific terms (22):
- Akap6 (A-kinase anchoring protein 6)
- Arid1a (AT-rich interaction domain 1A)
- Clcn6 (Cl-/H+ antiporter 6)
- Cnr1 (cannabinoid receptor 1)
- Comt (catechol-O-methyltransferase)
- Deaf1 (DEAF1 transcription factor)
- Drd1 (dopamine receptor D1)
- Drd2 (dopamine receptor D2)
- Drd4 (dopamine receptor D4)
- H3f3b (H3.3 histone B)
- Hivep2 (HIVEP zinc finger 2)
- Htr4 (5-hydroxytryptamine receptor 4)
- Igfals (insulin-like growth factor binding protein, acid labile subunit)
- Kmt2a (lysine methyltransferase 2A)
- Mbd5 (methyl-CpG binding domain protein 5)
- Mc4r (melanocortin 4 receptor)
- Nacc1 (nucleus accumbens associated 1)
- Nexmif (neurite extension and migration factor)
- Nr3c1 (nuclear receptor subfamily 3, group C, member 1)
- Rock1 (Rho-associated coiled-coil containing protein kinase 1)
- Taf1 (TATA-box binding protein associated factor 1)
- Wdr26 (WD repeat domain 26)

Identifier: DOID:8670
Synonyms: appetite disorder; appetite disorders; Eating Disorders; Feeding and Eating Disorders; feeding disorder; feeding disorders
Parent terms: is a disease of mental health
Child terms with annotated genes: neuronal ceroid lipofuscinosis 15 (1); pica disease (10); bulimia nervosa (1); anorexia nervosa (4); Neurodevelopmental Disorder with Epilepsy, Cataracts, Feeding Difficulties, and Delayed Brain Myelination (1); Binge-Eating Disorder (5)
